Organism: Drosophila melanogaster
Source: Alliance of Genome Resources curated wild-type expression

Genes expressed here (12):
- caps (capricious): (embryonic stage, in situ reporter) PMID:9641918; (embryonic stage, RNA in situ) PMID:9641918
- VGlut (Vesicular glutamate transporter): (third instar larval stage, in situ reporter) PMID:32216875
- grn (grain): (embryonic stage 14, immunohistochemistry) PMID:16540509; (embryonic stage 13, immunohistochemistry) PMID:16540509; 1 more
- vnd (ventral nervous system defective): (embryonic stage 11, immunohistochemistry) PMID:9832511
- acj6 (abnormal chemosensory jump 6): (embryonic stage, RNA in situ) PMID:1673230
- eve (even skipped): (embryonic stage, in situ reporter) PMID:14624243; (embryonic stage, protein expression) PMID:11793359
- Mad (Mothers against dpp): (embryonic stage 17(iv), immunohistochemistry) PMID:12672013; (embryonic stage 17(iii), immunohistochemistry) PMID:12672013; 5 more
- run (runt): (embryonic stage, immunohistochemistry) PMID:1811938
- Hey (Hairy/E(spl)-related with YRPW motif): (embryonic stage 10, immunohistochemistry) PMID:20040486
- lbm (late bloomer): (embryonic stage 14, RNA in situ) PMID:8596956
- Lim1 (LIM homeobox 1): (embryonic stage 15, immunohistochemistry) PMID:10534618; (embryonic stage 16, immunohistochemistry) PMID:10534618
- unc-4 (unc-4): (third instar larval stage, in situ reporter) PMID:32216875

Further genes annotated to more specific terms (8):
tj, zfh2, cas, hb, Kr, Cph, per, Ten-m

Structure: U neuron
Larval motor neuron that is generated by neuroblast NB7-1, innervates a dorsal or lateral muscle and expresses eve (Cleary and Doe, 2006; Seroka et al., 2020). It is the Notch ON progeny of its ganglion mother cell (Seroka et al., 2020). There are five subtypes, each fasciculating with the intersegmental nerve and terminating on a different muscle according to birth order, with earlier born neurons terminating more distally (Meng et al., 2019).
Identifier: FBbt:00001564
Synonyms: U motor neuron
Parent terms: is a lineage NB7-1 primary motor neuron; is a embryonic/larval motor neuron; is a NB7-1 Notch ON hemilineage primary neuron
Child terms with annotated genes: larval DA2 motor neuron (5); larval DO1 motor neuron (5); larval DO2 motor neuron (5); larval DA3 motor neuron (5); larval LL1 motor neuron (6)
